hepatitis e
Homo sapiens, Harmonizome dataset DISEASES Text-mining Gene-Disease Association Evidence Scores

A viral infectious disease that results_in inflammation located_in liver, has_material_basis_in Hepatitis E virus, which is transmitted_by ingestion of contaminated food. The infection has_symptom fever, has_symptom fatigue, has_symptom loss of appetite, has_symptom nausea, has_symptom vomiting, has_symptom abdominal pain, has_symptom clay-colored bowel movements, has_symptom dark urine, has_symptom joint pain, and has_symptom jaundice. (Human Disease Ontology, DOID_4411)

Set type: disease
Association: gene-disease associations from automated text-mining of biomedical literature
Measurement: association by text-mining

Genes (63):
PDGFB TNFRSF4 HBE1 NAE1 ZC3HC1 USH2A ARMC10 SPAG11A F2 SPAG11B THAP3 ZNF79 CNOT1 DDX19B MAX EFHC1 CMPK2 GOT1 GOT2 TSG101 TNFRSF18 ERF G6PD ITGAE CD69
ABCB6 BCO1 CD79A MIA EXO1 SCG5 SPAG9 CES1 HLA-DQB3 MCF2 CD4 HCK NSD2 STAT2 NCR1 SARS1 TSPO IFI6 TCHH CILK1 FBXO17 VPS4B GGT1 VPS4A SPTB
FBN2 ALPG ALPP ALPL TUBA1A HLA-DMA LAMP1 HLA-DQB1 TNF HLA-DRB4 DICER1 HLA-DRB5 CTLA4
